TIGD4
Homo sapiens, Harmonizome dataset Pathway Commons Protein-Protein Interactions

tigger transposable element derived 4. The protein encoded by this gene belongs to the tigger subfamily of the pogo superfamily of DNA-mediated transposons in humans. These proteins are related to DNA transposons found in fungi and nematodes, and more distantly to the Tc1 and mariner transposases. They are also very similar to the major mammalian centromere protein B. The exact function of this gene is not known. [provided by RefSeq, Jul 2008] (NCBI Entrez Gene Database, 201798)

Link: http://www.ncbi.nlm.nih.gov/gene/201798
Set type: interacting protein
Association: protein-protein associations from low-throughput or high-throughput protein-protein interaction data
Measurement: association by data aggregation

Genes (1):
HOXD4
